Organism: Homo sapiens
Source: Harmonizome dataset GeneRIF Biological Term Annotations
Set type: biological term
Association: gene-biological term associations from literature-supported statements describing functions of genes
Measurement: association by literature curation

Genes (11):
- TFAM (transcription factor A, mitochondrial)
- SPP1 (secreted phosphoprotein 1)
- NEWENTRY
- HSPA1B (heat shock protein family A (Hsp70) member 1B)
- CTC1 (CST telomere replication complex component 1)
- FZD4 (frizzled class receptor 4)
- CD44 (CD44 molecule (IN blood group))
- KDR (kinase insert domain receptor)
- VEGFA (vascular endothelial growth factor A)
- FKBP6 (FKBP prolyl isomerase family member 6 (inactive))
- EGFR (epidermal growth factor receptor)

Set: coats
